# regulation of oligodendrocyte progenitor proliferation (GO:0070445)

Organism: Homo sapiens
Source: miEAA, GO Annotations indirect mature

microRNAs (3):
- hsa-miR-124-3p
- hsa-miR-181a-5p
- hsa-miR-200c-3p
